Organism: Pseudomonas aeruginosa PAO1
Source: iModulonDB, dataset precise364
Method: independent component analysis of an RNA expression compendium
Expression variance explained: 0.35%

Member genes:
- catA (PA2507): catechol 1,2-dioxygenase [Secondary metabolites biosynthesis, transport, and catabolism]
- catC (PA2508): muconolactone delta-isomerase [Secondary metabolites biosynthesis, transport, and catabolism]
- catB (PA2509): muconate cycloisomerase I [Cell wall/membrane/envelope biogenesis]
- antR (PA2511): transcriptional regulator [Transcription]
- antA (PA2512): anthranilate dioxygenase large subunit [Inorganic ion transport and metabolism]
- antB (PA2513): anthranilate dioxygenase small subunit [Secondary metabolites biosynthesis, transport, and catabolism]
- antC (PA2514): anthranilate dioxygenase reductase [Energy production and conversion]
- PA2682: hypothetical protein [Secondary metabolites biosynthesis, transport, and catabolism]

iModulon: AntR iModulon
Regulator: AntR
Function: Degradation of anthranilate to tricarboxylic acid cycle intermediates
Category: Miscellaneous Metabolism
Overlap with the known regulon: precision 75%, recall 100%
